Set: female meiotic division
Species: Homo sapiens
Database: Harmonizome dataset GO Biological Process Annotations 2015
Description: A cell cycle process by which the cell nucleus divides as part of a meiotic cell cycle in the female germline. (Gene Ontology, GO_0007143)
Link: http://amigo.geneontology.org/amigo/term/GO:0007143
Set type: biological process

Genes (7):
MARF1 PRKAR1A SYCP2 HSF1 EREG WEE2 LFNG
